Angelman syndrome due to maternal 15q11q13 deletion
Homo sapiens, Orphanet rare diseases and associated genes

Identifier: ORPHA:98794
Parent terms: is a Partial deletion of the long arm of chromosome 15 syndrome; is a Angelman syndrome

Associated genes (2):
- OCA2 (OCA2 melanosomal transmembrane protein): role in the phenotype, PMID:10905897 PMID:20301323
- UBE3A (ubiquitin protein ligase E3A): role in the phenotype, PMID:22670133 PMID:24876791 PMID:25212744
